# protoporphyrin ferrochelatase activity

Organism: Escherichia coli K-12
Source: Gene Ontology annotations
Aspect: molecular function
Evidence codes: EXP inferred from experiment; IBA biological aspect of ancestor; IDA direct assay; IEA electronic annotation; IMP mutant phenotype

Catalysis of the reaction: heme B (protoheme) + H+ = Fe(2+) + protoporphyrin IX.

Genes annotated directly (3):
- cysG (siroheme synthase): enables, IEA
- efeB (heme-containing peroxidase/deferrochelatase): enables, EXP PMID:19564607; IEA
- hemH (ferrochelatase): enables, IMP PMID:1397280; IDA PMID:8056770; IDA PMID:8458858; IMP PMID:8458858; 2 more

Identifier: GO:0004325
Synonyms: ferro-protoporphyrin chelatase activity; protoheme ferro-lyase (protoporphyrin-forming); protoheme ferro-lyase activity; protoheme ferrolyase activity
Parent terms: is a lyase activity
